# Rho GDP-dissociation inhibitor activity

Organism: Rattus norvegicus
Source: Gene Ontology annotations
Aspect: molecular function
Evidence codes: IBA biological aspect of ancestor; IEA electronic annotation; ISO sequence orthology

Prevents the dissociation of GDP from the small GTPase Rho, thereby preventing GTP from binding.

Genes annotated directly (3):
- Arhgdig (Rho GDP dissociation inhibitor gamma): enables, IEA; IBA
- Arhgdib (Rho GDP dissociation inhibitor beta): enables, IEA; ISO
- Arhgdia (Rho GDP dissociation inhibitor alpha): enables, IEA; IBA; ISO

Identifier: GO:0005094
Parent terms: is a GDP-dissociation inhibitor activity
